# Med12 (mediator complex subunit 12)

Organism: Mus musculus
Source: RegNetwork

Targets (52):
Tgfb1, Med4, Med25, Wnt10b, Med13, Med13l, Med11, Lpl, Med27, Adipoq, Med21, Esrrb, Med26, Egr2, Cebpa, Thrap3, Med31, Hdac3, Cd36, Med14, Med18, Ncoa3, Fabp4, Cdk19, Med16,
Lep, Plin1, Klf4, Ncoa6, Med23, Rxra, Med10, Tfcp2l1, Med7, Cdk8, Med19, Tgs1, Med28, Pck1, Tnf, Smarcd3, Med15, Med17, Med1, Wnt1, Cebpb, Ccnd3, Ep300, Ppargc1a, Tbl1xr1,
Med30, Pparg
